Integrin alpha-V/beta-8 (ITGAV/B8)
Therapeutic Target Database, clinical trial target

Gene: ITGAV-ITGB8

Drugs by highest clinical status
Phase 1: PF-06940434
